Set: Nephrotic Syndrome
Species: Homo sapiens
Database: Harmonizome dataset HuGE Navigator Gene-Phenotype Associations
Description: Xref MGI. (Human Disease Ontology, DOID_1184)
Set type: phenotype
Association: gene-phenotype associations by automated GWAS curation
Measurement: genetic association by text-mining

Genes (51):
- ABCA1 (ATP binding cassette subfamily A member 1)
- ABCB1 (ATP binding cassette subfamily B member 1)
- ACE (angiotensin I converting enzyme)
- ACTN4 (actinin alpha 4)
- AGT (angiotensinogen)
- AGTR1 (angiotensin II receptor type 1)
- APOB (apolipoprotein B)
- APOE (apolipoprotein E)
- CD2AP (CD2 associated protein)
- CETP (cholesteryl ester transfer protein)
- COL4A4 (collagen type IV alpha 4 chain)
- COQ2 (coenzyme Q2, polyprenyltransferase)
- CYP3A5 (cytochrome P450 family 3 subfamily A member 5)
- F2 (coagulation factor II, thrombin)
- F5 (coagulation factor V)
- FCER1G (Fc epsilon receptor Ig)
- GLCCI1 (glucocorticoid induced 1)
- GSTM1 (glutathione S-transferase mu 1)
- GSTP1 (glutathione S-transferase pi 1)
- GSTT1 (glutathione S-transferase theta 1)
- HLA-A (major histocompatibility complex, class I, A)
- HLA-DQB1 (major histocompatibility complex, class II, DQ beta 1)
- HLA-DRB1 (major histocompatibility complex, class II, DR beta 1)
- IL13 (interleukin 13)
- IL1B (interleukin 1 beta)
- IL1RN (interleukin 1 receptor antagonist)
- IL4 (interleukin 4)
- IL4R (interleukin 4 receptor)
- IL6 (interleukin 6)
- INF2 (inverted formin 2)
- KIRREL1 (kirre like nephrin family adhesion molecule 1)
- LAMB2 (laminin subunit beta 2)
- MIF (macrophage migration inhibitory factor)
- MPO (myeloperoxidase)
- MTHFR (methylenetetrahydrofolate reductase)
- MYO1E (myosin IE)
- NEIL1 (nei like DNA glycosylase 1)
- NOS3 (nitric oxide synthase 3)
- NPHS1 (NPHS1 adhesion molecule, nephrin)
- NPHS2 (NPHS2 stomatin family member, podocin)
- NR3C1 (nuclear receptor subfamily 3 group C member 1)
- PDE5A (phosphodiesterase 5A)
- PDSS2 (decaprenyl diphosphate synthase subunit 2)
- PLCE1 (phospholipase C epsilon 1)
- PON1 (paraoxonase 1)
- SERPINE1 (serpin family E member 1)
- STAT6 (signal transducer and activator of transcription 6)
- TGFB1 (transforming growth factor beta 1)
- TNF (tumor necrosis factor)
- TRPC6 (transient receptor potential cation channel subfamily C member 6)
- WT1 (WT1 transcription factor)
